cytoplasm
Candida tropicalis MYA-3404, Gene Ontology annotations

The contents of a cell excluding the plasma membrane and nucleus, but including other subcellular structures.

Identifier: GO:0005737
Parent terms: is a cellular anatomical structure; part of intracellular anatomical structure
Child terms with annotated genes: phagophore assembly site (1); mitochondrion (125); vacuole (30); endoplasmic reticulum (51); Golgi apparatus (27); cytosol (69); eukaryotic translation initiation factor 2 complex (1); eukaryotic translation initiation factor 3 complex (1); eukaryotic translation elongation factor 1 complex (1); cytoplasmic microtubule (1); cell cortex (35); protein farnesyltransferase complex (1); membrane coat (28); cytoplasmic vesicle (23); cytoplasmic ribonucleoprotein granule (7); microbody (16); tricarboxylic acid cycle heteromeric enzyme complex (2); signal recognition particle (6)
Aspect: cellular component
Further genes annotated only to more specific terms: 352
Evidence codes: IEA electronic annotation

Genes annotated directly: located in, IEA (180):
AAF1, ADE12, ADE5,7, ALA1, APG7, APT1, ARG5,6, ARO1, CAP1, CAS5, CAT1, CDC60, CRZ1, CTRG_00107, CTRG_00235, CTRG_00324, CTRG_00760, CTRG_00782, CTRG_00789, CTRG_00906, CTRG_01129, CTRG_01499, CTRG_01524, CTRG_01653, CTRG_01732,
CTRG_01751, CTRG_01974, CTRG_02226, CTRG_02569, CTRG_02663, CTRG_02947, CTRG_02971, CTRG_03001, CTRG_03162, CTRG_03179, CTRG_03235, CTRG_03404, CTRG_03416, CTRG_03455, CTRG_03485, CTRG_03507, CTRG_03581, CTRG_03667, CTRG_03678, CTRG_03709, CTRG_04125, CTRG_04278, CTRG_04406, CTRG_04449, CTRG_04450,
CTRG_04590, CTRG_04623, CTRG_04734, CTRG_04758, CTRG_04781, CTRG_04865, CTRG_04992, CTRG_05125, CTRG_05159, CTRG_05237, CTRG_05289, CTRG_05410, CTRG_05447, CTRG_05457, CTRG_05546, CTRG_05596, CTRG_05758, CTRG_05774, CTRG_05775, CTRG_06047, CTRG_06075, CTRG_06122, CTRG_06154, CTRG_06155, CTRG_06241,
CYC1, CYS4, DED81, DFG10, DHH1, DPS1-1, DRG1, ECM4, ERF1, ERG12, FRS1, FRS2, GAL1, GCV1, GDH2, GIG1, GLN4, GLR1, GOA1, GPD1, GPD2, GPX3, GRS1, GTR1, GUS1,
HAP43, HET1, HIS1, HIS7, HOG1, HOM2, HSP60, HSP90, HST2, ILS1, INP51, IPP1, KRS1, LEU2, LPD1, MBF1, MES1, MET2, MSF1, MSK1, MSM1, MST1, MSW1, NAM2, NAM7,
NPT1, NRM1, NTH1, PFK1, PFK2, PFY1, PGK1, PHO4, PMM1, PPT1, PR26, PRO1, PRS, PRX1, PTC2, RBF1, RCK2, RCY1, RDI1, RPT1, RPT2, RPT4, RPT5, RPT6, RTG3,
RVS161, RVS162, RVS167, SEC10, SEC26, SEF1, SES1, SIT1, SNO1, SNZ1, SRR1, STE11, STP2, TAL1, TDH3, TEF1, TEF2, THS1, TRR1, TSR1, TYS1, UGP1, USO1, VAS1, VPS16,
WH11, WRS1, YAK1, YBP1, YDJ1
